aerobic respiration
Pseudomonas aeruginosa PAO1, Gene Ontology annotations

The enzymatic release of energy from inorganic and organic compounds (especially carbohydrates and fats) which requires oxygen as the terminal electron acceptor.

Identifier: GO:0009060
Parent terms: is a cellular respiration
Child terms with annotated genes: pyruvate decarboxylation to acetyl-CoA (3); glycolytic process (10); tricarboxylic acid cycle (22); oxidative phosphorylation (21); aerobic electron transport chain (6)
Aspect: biological process
Evidence codes: IBA biological aspect of ancestor; IEA electronic annotation

Genes annotated directly (1):
- ubiE (ubiquinone/menaquinone biosynthesis methyltransferase): involved in, IEA

Genes annotated directly: involved in, IBA (10):
- nuoH (NADH-quinone oxidoreductase subunit H)
- coIII (cytochrome C oxidase subunit III)
- lldA (L-lactate dehydrogenase)
- sdhB (succinate dehydrogenase iron-sulfur subunit)
- nuoB (NADH-quinone oxidoreductase subunit B)
- lldD (L-lactate dehydrogenase)
- nuoI (NADH-quinone oxidoreductase subunit I)
- sdhD (succinate dehydrogenase subunit D)
- nuoM (NADH-quinone oxidoreductase subunit M)
- PA0521 (cytochrome C oxidase subunit)

Genes annotated directly: involved in, IEA; IBA (7):
ccoN2, PA1856, norB, PA4133, coxA, cyoB, ccoN1

Further genes annotated to more specific terms (46):
pykF sucD ccoP2 nuoK cyoA sucB nuoL cioA aspA pykA PA4150 idh fumC1 sdhA gltA icd glk fumC2 mqoA aceF pgm ppc acnB ccoP1 sdhC
cyoC gap nuoN coxB mqoB sucC acnA PA0794 prpC sucA tpiA pgi fda eno PA3417 cyoD pgk cioB aceK nuoG PA1056
